Organism: Homo sapiens
Source: Enrichr library huMAP
Set type: proteins that physically interact with the named protein or belong to its complex
Resource: http://proteincomplexes.org/

Genes (18):
DDX21, DDX27, DHX30, DKC1, EBNA1BP2, FYTTD1, GZF1, IMP3, MPHOSPH10, MRPS22, MYBBP1A, NOP56, PES1, RBM28, RPF2, RPS5, TENT4B, ZNF771

Set: RRS1
